# MYPOP (Myb related transcription factor, partner of profilin)

Organism: Homo sapiens
Source: ChEA3 tissue library, fibroblast
Content: genes co-expressed with the factor in samples of this tissue

Co-expressed genes (300):
ZNF865 SCAF1 CTDNEP1 GRINA SORBS3 ZDHHC8 PPDPF WIZ ZNF358 FBRS PRKACA MLLT1 ATN1 TSC22D4 CIC MARK4 TGFB1 NLGN2 MAP7D1 SLC2A4RG INF2 USF2 WDTC1 ERF CUEDC1
UBALD1 PIP5K1C GNB2 NCOR2 ARHGDIA CIZ1 TLE5 SYDE1 AKT1S1 KLF16 PTMS ZMIZ2 PLEKHM2 LMF2 RIN3 KDELR1 MAPKAPK2 CDC42EP1 PPP6R1 SKI UBXN6 ZNF777 PPP1R9B PACS1 PPP1R12C
TFE3 MINK1 BTBD2 AP2A1 GNAI2 RAI1 TNFSF12 MGRN1 BCL9L CEP170B RAB11FIP3 CLPTM1 CLSTN1 CPTP NUCB1 RPL28 TMEM240 TRIM8 SRC ZFAND3 GSK3A RIPOR1 NFIX MGAT4B PCGF2
SLC66A2 LRP10 SDF4 ZYX DLGAP4 MGAT1 CYB5R3 AP2A2 GNA11 TNRC18 MAP2K2 REXO1 SCYL1 DAPK3 FURIN EPN1 IQSEC1 CLIP3 FOXP4 PPP1R18 MED25 TMEM259 ENTREP3 TESK1 SELENON
PLXNB2 CD81 MYO1C GLIS2 CD248 RARA TBKBP1 RAB5C SLC38A10 CSNK1G2 PLBD2 RAB35 SLC9A1 ABCA2 BCAR1 TMEM184B ZNF598 PLPPR2 EHD2 LAMP1 TTYH3 PRR12 PRKCSH ARHGAP23 NUMBL
MBOAT7 ZBTB7A CBARP ANAPC2 ABCD1 IRAK1 RAB11B CARM1 CTDSP1 TBC1D10B SF3A2 GPR137 RAB1B NELFB SBNO2 TNIP1 ABHD17A TRAF7 RAPGEF1 SLC4A2 RFNG RELA MEF2D LTBP3 GIPC1
HOMER3 STX5 CTIF FBRSL1 VEGFB RNPEPL1 RAB11FIP5 LOXL1 ABL1 CTSZ RABL6 DVL3 CLIP2 LRFN3 MYL9 PCDHGC3 MYO9B GNA12 CLCN7 EML3 EVI5L TIMP2 POFUT2 EHD1 PNPLA6
RAB3IL1 LRFN4 EMILIN1 ZNF628 SCAMP4 MAN2B2 ACTN4 FBXW5 PGAP6 MAST2 CEBPB VPS37C CD276 ELK1 FZR1 ARL8A NSMF PTPN23 RING1 DNAJB2 COL1A1 CRTC2 TBC1D9B PLXND1 BAG6
CAMTA2 TMEM250 FKBP10 GPC1 SMPD1 CHPF BAHCC1 PHETA1 HDAC7 CRAT GAS2L1 MTA1 ATXN2L DAB2IP ATP6V0C ZBTB7B PIK3R2 ABR RPS6KA4 TPRG1L FAM20C RXRA MAPK3 EVA1B PML
SCRIB PIEZO1 CDC42BPB NIBAN2 HSF1 KMT2B PWWP2B DGKZ CANT1 SYVN1 VASN LASP1 SOX12 ELF4 OTUD5 METRNL NFIC HNRNPUL2-BSCL2 CASKIN2 SSBP4 USP20 ZDHHC18 COL6A2 KCTD11 MICALL1
CORO1B AGPAT1 CERCAM INPPL1 ZER1 NDST1 DVL1 TMED9 FAM234A SCARF2 PEA15 KHSRP COL6A1 LZTS2 SEC16A TMUB1 CHPF2 TBC1D17 RAVER1 UBE2Z MRC2 GRK2 RBCK1 UPF1 C8orf82
CNOT12 OSBPL5 TRIP6 SSC5D ULK1 DLST P3H3 TAB1 ECE1 ERGIC1 MARVELD1 MAP4 INTS1 IQSEC2 SLC16A3 CENPB PCNX3 P4HB MOGS SIRPA G6PD MAPK7 HSPB6 SYMPK PLOD3
